Transcription factor: HOXB3 (homeobox B3)
Species: Homo sapiens
Database: ChEA3 tissue library, breast
Content: genes co-expressed with the factor in samples of this tissue

Co-expressed genes (300):
HOXB4, HOXB5, HOXB6, TNFRSF14, CSAD, NFATC4, TTLL3, MUM1, D2HGDH, APBB3, AHSA2P, IKBKB, SLC49A3, NISCH, MYO15B, PGGHG, HOXB8, PLA2G4B, MAPK8IP3, ECHDC2, PCED1A, RGL2, MBD6, SHC2, DMPK,
ZSCAN18, ENGASE, MAP3K12, VASH1, IDUA, TSPOAP1, NPIPA1, TSC2, ANO8, YJU2B, ZNF692, MTMR9LP, INTS3, CCNL2, CRACR2B, TMEM175, NEIL1, BBS1, TMEM8B, PLXNB1, HDAC7, RAPGEF3, SNRNP70, PIDD1, PRPF40B,
RBM5, GABBR1, TMEM198B, DTX3, SPPL2B, LENG8, AC093838.4, AGAP9, MLLT1, CDRT4, PNPLA7, WASH2P, WASH7P, LTBP3, CLK2, AP1G2, LZTR1, THBS3, FHIP2B, AGAP4, MXRA8, NPIPB5, KDM4B, EFEMP2, PLA2G6,
STAT6, CHKB, AEBP1, SGSM2, AMY2B, CPLX1, WASH6P, HSF4, SLC25A29, TRAF5, MZF1, FAM193B, EVL, KAT2A, ADCY4, GSDMD, STK36, TRPM4, SLC44A4, AKAP17A, MIB2, ADAMTS10, TMEM259, JMJD7-PLA2G4B, SPSB3,
SLC35E2B, HDAC6, RFNG, DCAF8, GSTM2, AGAP6, AKAP8L, ATP8A2P1, CAMTA2, WDR90, EVA1B, TNS2, HOXC6, MYL5, TCIRG1, CROCC, RBM6, MCF2L, PPOX, SIX5, CDK5RAP3, VILL, FLYWCH1, PTOV1, NOSTRIN,
TNK2, THY1, SYNGAP1, TPCN1, MLLT6, TELO2, HPN, LMF1, SIGLEC1, ZNF862, LINC03124, CPT1B, FMNL3, PKD1, STAB1, ZBTB48, CLASRP, PPP1R12C, FCGRT, MAP1LC3A, WBP1, ZNF577, ADGRB2, CLCN7, POFUT2,
CCDC40, HEXD, PCGF3, IFT172, COL6A1, SLC27A1, SHFL, ZMYND10, BGN, NFIC, PKD1P6, EME2, GFOD3P, CD4, TAFAZZIN, USP21, SMARCD3, RTEL1-TNFRSF6B, DRC3, CFAP44, ZMAT1, RP4-800G7.2, AC009336.19, SLC22A17, RP11-949J7.8,
AGAP5, C20orf96, CLCN6, FAAH, PHF1, CCDC24, WASHC1, DHX58, KANSL3, TBX3, EPS8L1, CIRBP, PILRB, CYBC1, TBC1D3L, TUBGCP6, FAM156B, SRRM2, SORBS3, BRSK1, PNKP, TBC1D17, KIF7, ZNF266, ADAM33,
ADAMTSL2, TYK2, MAN2C1, APOBR, MATCAP1, CNKSR1, MRI1, LCAT, CRELD1, AC145212.2, PPP6R2, RP11-974F13.5, GGA1, COL9A2, TMC4, PALD1, TRMT2A, RP11-1212A22.1, COL1A1, CYP21A2, RP5-966M1.6, PTP4A3, CAPN8, NRBP2, ZNF875,
NOXA1, ACE, CAMKK1, DENND6B, RHOT2, SHROOM1, CHKB-CPT1B, PARP10, ZNF251, AC138969.4, PHYKPL, ARHGEF25, AMT, CASZ1, DNM1, PARP3, LZTS2, ASAP3, PIGQ, CRIPAK, TECPR1, CCDC159, TLE5, GIGYF1, PODN,
COL1A2, ANKRD10, BTBD2, WASH3P, RP11-1212A22.4, PHLDB1, CD74, HDAC10, GOLGA2P5, ZNF337, NR4A1, MICALL2, SIGIRR, ZFTRAF1, CILP, FES, RERE, C1orf159, GTF2IP20, RP11-384K6.6, CCDC191, VPS39, KHDC4, FO538757.1, PLCB2,
MAU2, MEGF6, CPSF1, EFCC1, ZMIZ2, ACAP3, MNMIP1, C1QTNF5, PLEKHH3, ADAMTS2, SFRP2, COL6A2, F7, NPIPB3, FBXO44, BTG2, LMF2, RHPN1, ELMOD3, ISLR, DNALI1, POLM, WDR6, AGER, CCS
